Organism: Danio rerio
Source: FishEnrichr library GO Biological Process GeneRIF
Set type: genes linked to the term through PubMed papers that mention both

Genes (13):
- smad2 (SMAD family member 2)
- bmp2b (bone morphogenetic protein 2b)
- itga8 (integrin subunit alpha 8)
- vrtn (vertebrae development associated)
- ppp3ca (protein phosphatase 3, catalytic subunit, alpha isozyme)
- notch1a (notch receptor 1a)
- pcdh15a (protocadherin-related 15a)
- foxo1a (forkhead box O1 a)
- dll4 (delta like canonical Notch ligand 4)
- trim63a (tripartite motif containing 63a)
- ldb2a (LIM domain binding 2a)
- net1 (neuroepithelial cell transforming 1)
- 192346

Gene set: regulation of intracellular signal transduction (GO:1902531)
